Organism: Gallus gallus
Source: Gene Ontology annotations
Aspect: biological process
Evidence codes: IBA biological aspect of ancestor; IEA electronic annotation; ISS sequence or structural similarity

Genes annotated directly (6):
- NDUFA10 (NADH:ubiquinone oxidoreductase subunit A10): involved in, IEA; IBA
- MT-ND2: involved in, IEA; ISS; IBA
- NDUFB2 (NADH:ubiquinone oxidoreductase subunit B2): involved in, IBA
- MT-ND5: involved in, ISS
- ND2 (NADH dehydrogenase subunit 2): involved in, IEA; IBA
- NDUFB3 (NADH:ubiquinone oxidoreductase subunit B3): involved in, IBA

Genes annotated directly: involved in, IEA (10):
- NDUFA11 (NADH:ubiquinone oxidoreductase subunit A11)
- NDUFB6 (NADH:ubiquinone oxidoreductase subunit B6)
- NDUFA8 (NADH:ubiquinone oxidoreductase subunit A8)
- NDUFB9 (NADH:ubiquinone oxidoreductase subunit B9)
- NDUFS6 (NADH:ubiquinone oxidoreductase subunit S6)
- NDUFS3 (NADH:ubiquinone oxidoreductase core subunit S3)
- NDUFS7 (NADH:ubiquinone oxidoreductase core subunit S7)
- ND5 (NADH dehydrogenase subunit 5)
- NDUFB8 (NADH:ubiquinone oxidoreductase subunit B8)
- NDUFC2 (NADH dehydrogenase (ubiquinone) 1, subcomplex unknown, 2, 14.5kDa)

Genes annotated directly: involved in, IBA; IEA (5):
NDUFS1, NDUFS2, NDUFS8, NDUFV1, NDUFV2

Genes annotated directly: involved in, ISS; IEA (4):
- MT-ND6
- MT-ND1
- MT-ND4
- MT-ND3

GO term: mitochondrial electron transport, NADH to ubiquinone
The transfer of electrons from NADH to ubiquinone that occurs during oxidative phosphorylation.
Identifier: GO:0006120
Synonyms: oxidative phosphorylation, NADH to ubiquinone
Parent terms: is a aerobic electron transport chain; part of mitochondrial ATP synthesis coupled electron transport
